# CT-53608

Organism: Homo sapiens
Source: Probes & Drugs

Targets (4):
- CSF1R (colony stimulating factor 1 receptor): cellular pActivity 5.85
- PDGFRB (platelet derived growth factor receptor beta): cellular pActivity 7.22
- FLT3 (fms related receptor tyrosine kinase 3): cellular pActivity 7.2
- KIT (KIT proto-oncogene, receptor tyrosine kinase): cellular pActivity 7.22
